DUSP3 (Homo sapiens): relations recorded in curated interaction databases

DUSP3 interacts with AGO2 (BioGRID) [PMID 29955039]; APP (BioGRID) [PMID 21832049]; ARF5 (BioGRID) [PMID 33961781]; ARL6IP6 (IntAct/BioGRID) [PMID 26186194, 28514442]; BNIP3L (IntAct/BioGRID) [PMID 21988832]; C6orf120 (BioGRID) [PMID 33961781]; CALCOCO2 (BioGRID) [PMID 33545068]; CARTPT (BioGRID) [PMID 33961781]; CASK (IntAct/BioGRID) [PMID 21988832]; CCDC32 (BioGRID) [PMID 33961781]; CLEC1B (BioGRID) [PMID 27432908]; COPG1 (BioGRID) [PMID 28675297]; CPSF2 (BioGRID) [PMID 33961781]; CRYGN (BioGRID) [PMID 33961781]; CXCL2 (BioGRID) [PMID 33961781]; DACT3 (BioGRID) [PMID 33961781]; DNAAF8 (IntAct/BioGRID) [PMID 28514442, 33961781]; DOCK11 (BioGRID) [PMID 27432908]; DUSP1 (BioGRID) [PMID 27432908]; DUSP12 (BioGRID) [PMID 27432908]; DUSP13A (BioGRID) [PMID 27432908]; DUSP13B (BioGRID) [PMID 27432908]; DUSP14 (BioGRID) [PMID 28675297]; DUSP2 (BioGRID) [PMID 27432908]; EGF (HPRD) [PMID 1281549].
DUSP3 interacts with EGFR (BioGRID) [PMID 1281549]; EIF2B3 (BioGRID) [PMID 28675297]; ELAVL1 (BioGRID) [PMID 19322201]; ERLIN1 (IntAct/BioGRID) [PMID 28514442, 33961781]; ERLIN2 (IntAct/BioGRID) [PMID 22119785, 33961781]; ETFA (BioGRID) [PMID 35831314]; FASN (BioGRID) [PMID 28675297]; FGB (IntAct/BioGRID) [PMID 28514442]; FGF7 (HPRD) [PMID 1281549]; GNA13 (BioGRID) [PMID 33961781]; GPX1 (BioGRID) [PMID 33961781]; GSX1 (BioGRID) [PMID 33961781]; GTF2E2 (IntAct/BioGRID) [PMID 28514442]; HAGH (BioGRID) [PMID 35831314]; HLA-B (IntAct) [PMID 17353931]; HNF4A (BIND) [PMID 14988562]; HNRNPL (BioGRID) [PMID 28611215]; HOOK3 (BioGRID) [PMID 27432908]; HSCB (IntAct/BioGRID) [PMID 28380382]; HSP90AB4P (BioGRID) [PMID 33961781]; HSPD1 (IntAct) [PMID 31585087]; IFNA1 (IntAct) [PMID 31585087]; IFNA13 (IntAct) [PMID 31585087]; IFT22 (BioGRID) [PMID 33961781]; IL2RB (IntAct) [PMID 31585087].
DUSP3 interacts with KIF2C (BioGRID) [PMID 33961781]; LRPPRC (BioGRID) [PMID 28675297]; MAP2K2 (HPRD) [PMID 10224087]; MAPK1 (IntAct/BioGRID/HPRD) [PMID 10224087, 12840032]; MAPK3 (IntAct/BioGRID/HPRD) [PMID 10224087, 12840032]; MCC (IntAct) [PMID 17353931]; MEOX1 (IntAct/BioGRID) [PMID 32296183]; NEUROD1 (IntAct/BioGRID) [PMID 21988832]; NT5C2 (BioGRID) [PMID 27432908]; NTNG1 (BioGRID) [PMID 33961781]; PDGFA (HPRD) [PMID 1281549]; PLEKHA4 (BioGRID) [PMID 31091453]; POLR2J2 (BioGRID) [PMID 33961781]; POLR2J3 (BioGRID) [PMID 33961781]; POU3F1 (BioGRID) [PMID 33961781]; PRKN (BioGRID) [PMID 35256949]; PRNP (BioGRID) [PMID 36543142]; PSMD2 (BioGRID) [PMID 28675297]; RNF170 (BioGRID) [PMID 33961781]; RPIA (BioGRID) [PMID 27432908]; RPL35A (BioGRID) [PMID 33961781]; SNRNP27 (IntAct/BioGRID) [PMID 28514442]; SOAT1 (BioGRID) [PMID 33961781]; SPANXN4 (BioGRID) [PMID 33961781]; STAT1 (HPRD) [PMID 11238845].
DUSP3 interacts with SYK (HPRD) [PMID 12447358]; TAGLN (BioGRID) [PMID 35831314]; TAX1BP1 (BioGRID) [PMID 33545068]; TLE3 (BioGRID) [PMID 35831314]; TMBIM6 (BioGRID) [PMID 33961781]; TMUB1 (BioGRID) [PMID 33961781]; TMUB2 (BioGRID) [PMID 33961781]; TRIM67 (BioGRID) [PMID 36215168]; TUFM (IntAct/BioGRID) [PMID 30021884]; UBQLN2 (BioGRID) [PMID 33277362]; UGT8 (BioGRID) [PMID 27432908]; ZAP70 (HPRD) [PMID 12447358]; ZRANB1 (BioGRID) [PMID 35944360].